Organism: Rattus norvegicus
Source: Gene Ontology annotations
Aspect: biological process
Evidence codes: ISO sequence orthology

Genes annotated directly (1):
- Adam17 (ADAM metallopeptidase domain 17): involved in, ISO

Further genes annotated to more specific terms (4):
Fcer1g, Il3, Kitlg, Stat5a

GO term: regulation of mast cell apoptotic process
Any process that modulates the frequency, rate, or extent of mast cell apoptotic process.
Identifier: GO:0033025
Parent terms: is a regulation of immune system process; is a regulation of myeloid cell apoptotic process; is a regulation of leukocyte apoptotic process
Regulates: regulates mast cell apoptotic process
Child terms with annotated genes: negative regulation of mast cell apoptotic process (4)
